# 146 min post first-cleavage Ce

Organism: Caenorhabditis elegans
Source: WormBase development annotations

The time period encompassing the 146th minute post first cleavage at 20 Centigrade with respect to Sulston's lineage tree.

Genes expressed at this stage: WBPaper00040986 (84):
cwn-1, his-72, hlh-26, cnd-1, hnd-1, die-1, pes-1, sdc-2, pgp-2, alr-1, elt-7, sup-37, elt-6, mir-57, egl-5, ceh-6, glp-1, hsp-3, dve-1, F21D5.9, unc-130, nfyb-1, nhr-2, pha-4, lir-2,
ref-2, sdz-28, nhr-57, lin-39, hlh-1, end-3, hmg-1.2, med-2, nhr-25, cdc-5L, mml-1, tbx-38, dsl-1, gadr-1, ceh-21, pbrm-1, ref-1, eor-1, nhr-69, isw-1, sma-9, pal-1, R144.3, lsy-27, tbx-35,
tlp-1, cep-1, F38C2.7, T22C8.3, ceh-36, hmg-11, tbx-11, ZK185.1, eef-1A.1, hlh-3, lin-26, lin-1, moe-3, egl-27, sdz-38, ceh-43, ceh-32, fkh-4, aptf-4, B0310.2, tbx-37, tbx-8, swsn-7, lin-11, myrf-2,
attf-2, ceh-27, lin-13, dpl-1, F16B12.6, sea-1, mep-1, tps-2, skr-8

Identifier: WBls:0000257
Parent terms: is a occurrent; is a C. elegans life stage occurring during gastrulation; part of gastrulating embryo Ce
